NPAS2 (neuronal PAS domain protein 2)
Homo sapiens, ChEA3 tissue library, muscle

Content: genes co-expressed with the factor in samples of this tissue

Co-expressed genes (300):
PCED1B, OSCAR, CLDN14, B4GALT1, SPOCK1, RAB43, CACNG7, ZC3H12A, SPHK1, TOX2, BHLHA15, AFAP1, RP11-495P10.9, KCTD11, AMMECR1L, WNK4, TMEM44, SEC24D, IMPDH1, GSDME, PXDC1, PMM2, AMPD2, PTGS1, L3HYPDH,
BDNF, TMEM184B, C11orf24, OSMR, NLRP3P1, BET1L, EDEM1, CDR2, IER3, FAM91A1, MNT, RAB32, PLK3, BRD3OS, SLC9A1, LINC02693, GARS1, LARP6, TRAF3, MSC, BGN, ALDH1L2, CARS1, FOXC2, C1QTNF1,
SH3RF1, SRPRA, ADORA2B, NOMO2, CD200, DESI1, KDELR3, TNFRSF10B, MC1R, SLC35C1, ADM2, FRMD4A, ITPRIP, CDYL2, BBOF1, TMEM214, SPRED3, LOX, RP11-453E17.3, TMEM256-PLSCR3, PPP1R18, FAM27B, ATG101, RALA, KCNG1,
HCG4, SRA1, LOXL2, PRSS3, SEC14L2, IFNWP19, NXPH4, CCN2, PLOD1, KTI12, MED8, TMEM191A, ARF4, SACK1G, SUSD6, MYO9B, ZNF275, RIPK2, TMED7-TICAM2, FURIN, TGFBR3L, NDEL1, ERN1, CERCAM, SPOCD1,
RP11-48O20.5, SEC23IP, KLF16, TMEM87B, FXYD5, CNTNAP1, RAB11FIP5, SH3BP1, KLF7, SEL1L3, CMIP, MTHFD1L, GLIS3, MYADM, MICE, PLOD3, TRPV4, C17orf107, ENG, FICD, SERPINB8, PDIA5, INHBA, IL4R, QSOX2,
SEC22B, HEG1, FADD, GALNT10, P4HB, SLC25A1P5, GPAA1P2, COL16A1, SEC24A, BEND3P1, ASPHD1, LOXL3, DERL1, SIPA1L1, KCTD21, TXNDC5, AC108938.5, PAPPA, RCN3, TPBG, HM13, PCDHGB5, POFUT2, GALNT2, LIF,
SPRYD3, SEC16A, RP11-64D22.5, L3MBTL3, ALG2, RP11-134G8.6, ASB6, NUS1, CENPBD2P, FUT4, FAM86HP, NHS, PPRC1, SEC61A1, SNAI1, THBS2, GORASP2, EVA1A, HSPG2, CTTNBP2NL, GPAA1P1, PHLDA2, ZSWIM4, POFUT1, MGAT2,
RIPOR1, PLXNA3, NCOA7, CCN1, CBR3, GPR137B, ENTPD7, LMLN, LRRC59, RNF185, IGFBP7, PRAF2, SLC50A1, XPO6, CDR2L, CYB561, IL17RA, POLD4, DAW1, KHSRPP1, PLBD2, RBP5, PTGIR, TBC1D10A, B4GALT4,
SRXN1, ATP2C1, SHB, TUBA3D, GPR150, TRIB3, KDELR2, ZNF137P, PAPSS2, LIPG, CLSTN1, PXDN, PTBP1P, SLC25A22, ADAM12, LIMS4, ELOVL1, FAM86EP, RNF145, FOXD1, PIK3CD, ULBP2, CLCF1, EXT2, GNPNAT1,
STXBP1, CTD-2574D22.6, TULP3, UBE2Z, SMURF1, KIAA1549L, TSPO, MTX1, ATP10D, SH3BGRL3, HGS, AC023908.1, PDPK2P, RELL2, CKAP4, RP11-456N14.6, VASP, ALKBH6, SLC39A14, RP11-145E5.5, ZFP69B, PVR, PRKCD, GNA12, REXO2,
SNAPC2, NUMB, CSNK1G1, EXO5, DGKA, IL6, ELF4, HNRNPCP2, NMNAT2, DYRK3, TNFRSF10D, GPR176, ANKRD42, RP11-763B22.3, PLEK2, TMEM165, HYI, TLCD3A, AC093724.2, PGM3, PTPRJ, HEXA, ZNF598, ZNF469, PRR13,
NOB1, ENC1, PRR5L, STX1A, ARPC1B, POU2F2, ADAMTS2, RP11-53M11.5, HLA-J, MICB, ALDH18A1, BMP6, MON1B, DNAAF19, RELA, GMPPA, FBLIM1, AC213203.1, MYO10, TP53TG3D, TMEM231, FN1, RRBP1, STXBP2, RASSF1
